LDL clearance
Homo sapiens, Harmonizome dataset Reactome Pathways 2024

Link: https://reactome.org/PathwayBrowser/#/R-HSA-8964038
Set type: pathway
Association: protein-pathway associations from curated pathways
Measurement: association by literature curation

Genes (19):
LDLR, AP2S1, NPC1, AP2A1, LIPA, AP2B1, LSR, CES3, CLTA, SOAT2, APOB, AP2M1, CLTC, NPC2, SOAT1, NCEH1, AP2A2, LDLRAP1, PCSK9
